negative regulation of mitochondrial outer membrane permeabilization involved in apoptotic signaling pathway
Macaca mulatta, Gene Ontology annotations

Any process that stops, prevents or reduces the frequency, rate or extent of mitochondrial outer membrane permeabilization involved in apoptotic signaling pathway.

Identifier: GO:1901029
Synonyms: down regulation of mitochondrial outer membrane permeabilization; down regulation of MOMP; down-regulation of mitochondrial outer membrane permeabilization; down-regulation of MOMP; downregulation of mitochondrial outer membrane permeabilization; downregulation of MOMP
Parent terms: is a negative regulation of organelle organization; is a negative regulation of mitochondrial membrane permeability; is a regulation of mitochondrial outer membrane permeabilization involved in apoptotic signaling pathway; is a negative regulation of apoptotic signaling pathway
Regulates: negatively regulates mitochondrial outer membrane permeabilization
Aspect: biological process
Evidence codes: IBA biological aspect of ancestor; IEA electronic annotation

Genes annotated directly (2):
- LOC106994967 (mpv17-like protein): involved in, IBA
- LOC713693 (mpv17-like protein): involved in, IBA

Genes annotated directly: involved in, IEA (4):
- SLC35F6 (solute carrier family 35 member F6)
- LOC114669858 (creatine kinase U-type, mitochondrial)
- ACAA2 (acetyl-CoA acyltransferase 2)
- BOK (BCL2 family apoptosis regulator BOK)
